Organism: Homo sapiens
Source: Harmonizome dataset GeneRIF Biological Term Annotations
Set type: biological term
Association: gene-biological term associations from literature-supported statements describing functions of genes
Measurement: association by literature curation

Genes (124):
- ATRX (ATRX chromatin remodeler)
- TNF (tumor necrosis factor)
- BCL2 (BCL2 apoptosis regulator)
- APP (amyloid beta precursor protein)
- IL17A (interleukin 17A)
- CR2 (complement C3d receptor 2)
- CDA (cytidine deaminase)
- CHRNB2 (cholinergic receptor nicotinic beta 2 subunit)
- BST2 (bone marrow stromal cell antigen 2)
- SLC40A1 (solute carrier family 40 member 1)
- MLXIP (MLX interacting protein)
- PPARGC1A (PPARG coactivator 1 alpha)
- NPY2R (neuropeptide Y receptor Y2)
- MSMB (microseminoprotein beta)
- TTR (transthyretin)
- FSCN1 (fascin actin-bundling protein 1)
- TP53 (tumor protein p53)
- BAX (BCL2 associated X, apoptosis regulator)
- APOC2 (apolipoprotein C2)
- ADRB2 (adrenoceptor beta 2)
- C1QTNF5 (C1q and TNF related 5)
- ABAT (4-aminobutyrate aminotransferase)
- ESR1 (estrogen receptor 1)
- VWF (von Willebrand factor)
- ACTA1 (actin alpha 1, skeletal muscle)
- CDH1 (cadherin 1)
- SLC6A3 (solute carrier family 6 member 3)
- BCL2L1 (BCL2 like 1)
- DEFB4A (defensin beta 4A)
- SLC6A2 (solute carrier family 6 member 2)
- VIL1 (villin 1)
- HTT (huntingtin)
- PLOD1 (procollagen-lysine,2-oxoglutarate 5-dioxygenase 1)
- F11R (F11 receptor)
- HSPB1 (heat shock protein family B (small) member 1)
- ACTN4 (actinin alpha 4)
- FGG (fibrinogen gamma chain)
- CCN1 (cellular communication network factor 1)
- CD69 (CD69 molecule)
- PLAUR (plasminogen activator, urokinase receptor)
- FGA (fibrinogen alpha chain)
- PLOD3 (procollagen-lysine,2-oxoglutarate 5-dioxygenase 3)
- CASP8 (caspase 8)
- CHRM1 (cholinergic receptor muscarinic 1)
- VIM (vimentin)
- SNCA (synuclein alpha)
- KDR (kinase insert domain receptor)
- APOBEC3G (apolipoprotein B mRNA editing enzyme catalytic subunit 3G)
- CYP2C9 (cytochrome P450 family 2 subfamily C member 9)
- SEMA7A (semaphorin 7A (JohnMiltonHagen blood group))
- LRPAP1 (LDL receptor related protein associated protein 1)
- TPI1 (triosephosphate isomerase 1)
- PLOD2 (procollagen-lysine,2-oxoglutarate 5-dioxygenase 2)
- TLL1 (tolloid like 1)
- MYO7A (myosin VIIA)
- GLRX2 (glutaredoxin 2)
- AR (androgen receptor)
- TBCC (tubulin folding cofactor C)
- TP63 (tumor protein p63)
- APOE (apolipoprotein E)
- LHCGR (luteinizing hormone/choriogonadotropin receptor)
- NR3C1 (nuclear receptor subfamily 3 group C member 1)
- LPL (lipoprotein lipase)
- VEGFA (vascular endothelial growth factor A)
- JUN (Jun proto-oncogene, AP-1 transcription factor subunit)
- HBB (hemoglobin subunit beta)
- IL15RA (interleukin 15 receptor subunit alpha)
- AQP1 (aquaporin 1 (Colton blood group))
- ACTN1 (actinin alpha 1)
- STAT1 (signal transducer and activator of transcription 1)
- RNASEL (ribonuclease L)
- INS (insulin)
- CYP19A1 (cytochrome P450 family 19 subfamily A member 1)
- ABCG2 (ATP binding cassette subfamily G member 2 (JR blood group))
- KCNA4 (potassium voltage-gated channel subfamily A member 4)
- GJB1 (gap junction protein beta 1)
- DHX29 (DExH-box helicase 29)
- PKD2 (polycystin 2, transient receptor potential cation channel)
- GJA1 (gap junction protein alpha 1)
- CXCL8 (C-X-C motif chemokine ligand 8)
- NOD1 (nucleotide binding oligomerization domain containing 1)
- FCER2 (Fc epsilon receptor II)
- TRPC3 (transient receptor potential cation channel subfamily C member 3)
- HSP90AA1 (heat shock protein 90 alpha family class A member 1)
- B2M (beta-2-microglobulin)
- IL2RA (interleukin 2 receptor subunit alpha)
- FANCG (FA complementation group G)
- SERPINA5 (serpin family A member 5)
- CHRNA6 (cholinergic receptor nicotinic alpha 6 subunit)
- TPM1 (tropomyosin 1)
- ITPA (inosine triphosphatase)
- TOMM70 (translocase of outer mitochondrial membrane 70)
- MSR1 (macrophage scavenger receptor 1)
- CHRNB3 (cholinergic receptor nicotinic beta 3 subunit)
- NR1I3 (nuclear receptor subfamily 1 group I member 3)
- HVCN1 (hydrogen voltage gated channel 1)
- YWHAQ (tyrosine 3-monooxygenase/tryptophan 5-monooxygenase activation protein theta)
- OXSR1 (oxidative stress responsive kinase 1)
- MECR (mitochondrial trans-2-enoyl-CoA reductase)
- RRM2B (ribonucleotide reductase regulatory TP53 inducible subunit M2B)
- ACO1 (aconitase 1)
- STIP1 (stress induced phosphoprotein 1)
- GDF5 (growth differentiation factor 5)
- INF2 (inverted formin 2)
- SLC19A1 (solute carrier family 19 member 1)
- CASP2 (caspase 2)
- FCGR2A (Fc gamma receptor IIa)
- ELN (elastin)
- IAPP (islet amyloid polypeptide)
- CRYAB (crystallin alpha B)
- MLX (MAX dimerization protein MLX)
- HMGB1 (high mobility group box 1)
- TRPC1 (transient receptor potential cation channel subfamily C member 1)
- GZMK (granzyme K)
- CHRM2 (cholinergic receptor muscarinic 2)
- SERPINC1 (serpin family C member 1)
- CPSF6 (cleavage and polyadenylation specific factor 6)
- CASR (calcium sensing receptor)
- RIGI (RNA sensor RIG-I)
- HBA1 (hemoglobin subunit alpha 1)
- JAK2 (Janus kinase 2)
- NLRC5 (NLR family CARD domain containing 5)
- NUDT21 (nudix hydrolase 21)
- SOD1 (superoxide dismutase 1)

Gene list: monomers
